# CRISABOROLE

Organism: Homo sapiens
Source: DGIdb

Targets (6):
- PDE4A (phosphodiesterase 4A): inhibitor; ChEMBL, TTD, TdgClinicalTrial
- PDE4D (phosphodiesterase 4D): inhibitor; ChEMBL
- PDE4B (phosphodiesterase 4B): inhibitor; ChEMBL, GuideToPharmacology, TdgClinicalTrial
- PDE1A (phosphodiesterase 1A): inhibitor; GuideToPharmacology
- PDE4C (phosphodiesterase 4C): inhibitor; ChEMBL
- PDE7A (phosphodiesterase 7A): inhibitor; GuideToPharmacology
